Organism: Homo sapiens
Source: Enrichr library GeDiPNet 2023
Set type: genes associated with a disease
Resource: http://gedipnet.bicnirrh.res.in/

Genes (11):
- DNAJC6 (DnaJ heat shock protein family (Hsp40) member C6)
- HTRA2 (HtrA serine peptidase 2)
- LRRK2 (leucine rich repeat kinase 2)
- PARK7 (Parkinsonism associated deglycase)
- PINK1 (PTEN induced kinase 1)
- PODXL (podocalyxin like)
- PRKN (parkin RBR E3 ubiquitin protein ligase)
- RTN2 (reticulon 2)
- SNCA (synuclein alpha)
- UCHL1 (ubiquitin C-terminal hydrolase L1)
- VPS13C (vacuolar protein sorting 13 homolog C)

Set: Male Sexual Dysfunction
